Organism: Homo sapiens
Source: Probes & Drugs

Targets (6):
- CCNB1 (cyclin B1): biochemical pActivity 5.43
- CCNB2 (cyclin B2): biochemical pActivity 5.43
- CCNB3 (cyclin B3): biochemical pActivity 5.43
- CDK1 (cyclin dependent kinase 1): biochemical pActivity 5.43
- GSK3A (glycogen synthase kinase 3 alpha): biochemical pActivity 8.38
- GSK3B (glycogen synthase kinase 3 beta): biochemical pActivity 9.25

Compound: CHIR-98024
